microRNA set: GSTA1
Species: Homo sapiens
Database: miEAA, NPInter mature

microRNAs (20):
- hsa-miR-448
- hsa-miR-551b-3p
- hsa-miR-148a-3p
- hsa-miR-382-3p
- hsa-miR-374b-3p
- hsa-miR-4311
- hsa-miR-219a-1-3p
- hsa-miR-7-1-3p
- hsa-miR-34a-3p
- hsa-miR-571
- hsa-miR-583
- hsa-miR-126-3p
- hsa-miR-2116-3p
- hsa-miR-3149
- hsa-miR-570-3p
- hsa-miR-590-3p
- hsa-miR-1276
- hsa-miR-656-3p
- hsa-miR-488-3p
- hsa-miR-7-2-3p
